Gene set: Rhabditida Infections
Species: Homo sapiens
Database: Enrichr library Rare Diseases AutoRIF Gene Lists
Set type: genes associated with a disease
Resource: https://amp.pharm.mssm.edu/geneshot/

Genes (141):
ABO, AFP, AGA, AHR, ALOX5, ANG, APC, APCS, APP, AVIL, BAD, BCR, BID, BOK, BOLL, BTLA, C3, C5, C9, CCL11, CCR3, CD14, CD2, CD28, CD4,
CD52, CD80, CD86, CFP, CHAD, CLC, CMA1, COL18A1, CPA3, CRP, CTLA4, CXCR2, CXCR4, DAO, DDT, DEK, DPT, DST, EGF, EN2, EPO, F2, F3, F5, FGF2,
FOXP3, FRY, GAL, GATA1, GATA3, GIP, GPT, HBA1, HIRA, HLA-B, HLA-DRB1, HMOX1, HP, ICAM1, IDE, IL10, IL13, IL17C, IL18, IL2, IL27, IL3, IL33, IL33R, IL37,
IL4, IL5, IL9, INS, ITCH, IVD, KIT, KY, LAT, LEPR, LTB, LYN, MAK, MAL, MAPDA, MARS1, MBP, MIF, MLN, MOK, MPG, MPO, MSL3, MSN, NMS,
NODAL, NOS1, NOTCH2, OAT, OCLN, PALM, PARVA, PCNA, PIP, POLK, POMC, PON1, PREP, PRKN, RAG2, RAN, REN, RHO, SACS, SCT, SPARC, SRI, SRM, STAR, STAT6,
STH, STRADA, SYP, TERT, TF, TG, TGFB1, TJP1, TLR4, TNF, TNFRSF14, TNFSF13, TNFSF13B, TPM3, TSLP, VIT
